# regulation of smooth muscle cell-matrix adhesion

Organism: Mus musculus
Source: Gene Ontology annotations
Aspect: biological process
Evidence codes: IEA electronic annotation; ISO sequence orthology

Any process that modulates the frequency, rate or extent of smooth muscle cell-matrix adhesion.

Genes annotated directly (1):
- Plau (plasminogen activator, urokinase): involved in, IEA; ISO

Further genes annotated to more specific terms (5):
- Apod (apolipoprotein D)
- Efemp2 (epidermal growth factor-containing fibulin-like extracellular matrix protein 2)
- Pcsk5 (proprotein convertase subtilisin/kexin type 5)
- Prkcz (protein kinase C, zeta)
- Serpine1 (serine (or cysteine) peptidase inhibitor, clade E, member 1)

Identifier: GO:2000097
Parent terms: is a regulation of cell-matrix adhesion
Regulates: regulates smooth muscle cell-matrix adhesion
Child terms with annotated genes: positive regulation of smooth muscle cell-matrix adhesion (3); negative regulation of smooth muscle cell-matrix adhesion (2)
